FAM151B (Homo sapiens): relations recorded in curated interaction databases

FAM151B interacts with TRIM15 (IntAct/BioGRID) [PMID 25416956].